Organism: Nakaseomyces glabratus CBS 138
Source: Gene Ontology annotations
Aspect: biological process
Evidence codes: IEA electronic annotation

Genes annotated directly: acts upstream of or within, IEA (4):
CAGL0H08954g CAGL0J10032g CAGL0M06941g CAGL0K01991g

Further genes annotated to more specific terms (9):
CAGL0C01441g, CAGL0E00363g, CAGL0H10252g, CAGL0E00979g, CAGL0H02431g, CAGL0I07667g, CAGL0B01881g, CAGL0I10989g, CAGL0B00220g

GO term: RNA methylation
Posttranscriptional addition of a methyl group to either a nucleotide or 2'-O ribose in a polyribonucleotide. Usually uses S-adenosylmethionine as a cofactor.
Identifier: GO:0001510
Parent terms: is a RNA modification; is a macromolecule methylation
Child terms with annotated genes: tRNA methylation (6); rRNA methylation (3); RNA (guanine-N7)-methylation (1)
